Organism: Homo sapiens
Source: Enrichr library lncHUB lncRNA Co-Expression
Set type: genes whose expression correlates most with the named gene across public RNA-seq samples
Resource: https://amp.pharm.mssm.edu/lnchub/

Genes (100):
ABCA3, ACVRL1, AGER, ALOX5AP, ANKRD1, ANKRD29, ANXA3, ARHGAP44, ARID3A, ASCL2, AXIN2, C10orf67, C20orf202, CA13, CACNA2D2, CASS4, CAV1, CAVIN2, CCRL2, CD101, CEMIP2, CLDN18, CLIC5, COL6A6, CXCL16,
CXCL2, CXCL3, CYP2W1, CYP4B1, DLC1, DRAM1, DUSP18, EMP2, EPAS1, EPHB2, FCGRT, FCN3, FGFR4, FMO2, FOXA2, FPR2, GATA6, GGTLC1, GPRC5A, GPRIN2, GRK5, GSTT4, HIGD1B, INMT, INMT-MINDY4,
LAMP3, LMO7, LNX2, LRRC36, LTA4H, MARCO, MCEMP1, MRC1, MSR1, NCKAP5, NDNF, NEDD9, NHSL1, OLFM4, OLR1, OSCAR, PALM2AKAP2, PEBP4, PIP5K1B, PLA2G2E, PLAGL2, PRX, PTPN21, RETN, RGCC,
RTKN2, SCN7A, SFTPA1, SFTPA2, SFTPC, SFTPD, SLC39A8, SLC6A4, SMAD6, SMAGP, STX11, STX3, SUSD2, SYT15, TBX4, TBX5, TCP10L3, TEK, TGFBR2, TLCD2, TMEM125, VIL1, VIPR1, WWC2, ZFPM1

Gene set: LINC01996
